Cone Dystrophy 4
Homo sapiens, Rat Genome Database disease ontology annotations

Identifier: DOID:9008571
Synonyms: COD4; PDE6C-RELATED CONDITION; PDE6C-RELATED DISORDERS
Parent terms: is a cone dystrophy; is a retinitis pigmentosa
Evidence codes: EXP inferred from experiment; IAGP association of genotype and phenotype

Genes annotated directly (1):
- PDE6C (phosphodiesterase 6C): EXP from CTD; IAGP from ClinVar; IAGP from OMIM; 7 more
